Organism: Candida albicans SC5314
Source: Gene Ontology annotations
Aspect: biological process
Evidence codes: IEA electronic annotation

Genes annotated directly: acts upstream of or within, IEA (4):
ASC1, CAALFM_C603380WA, PTC1, PTP3

GO term: negative regulation of p38MAPK cascade
Any process that stops, prevents or reduces the frequency, rate or extent of p38MAPK cascade.
Identifier: GO:1903753
Synonyms: down regulation of p38 cascade; down regulation of p38 MAPK cascade; down regulation of p38MAPK cascade; down-regulation of p38 cascade; down-regulation of p38 MAPK cascade; down-regulation of p38MAPK cascade
Parent terms: is a negative regulation of MAPK cascade; is a regulation of p38MAPK cascade
Regulates: negatively regulates p38MAPK cascade
